Organism: Homo sapiens
Source: DGIdb

Targets (6):
- ATAD5 (ATPase family AAA domain containing 5): DTC
- FLT3 (fms related receptor tyrosine kinase 3): CIViC, JAX-CKB
- NPC1 (NPC intracellular cholesterol transporter 1): DTC
- RAB9A (RAB9A, member RAS oncogene family): DTC
- SMN1 (survival of motor neuron 1, telomeric): DTC
- SMN2 (survival of motor neuron 2, centromeric): DTC

Compound: AG 1295
